Set: Ganglioside GD1b (d18:0/22:1(13Z))
Species: Homo sapiens
Database: Harmonizome dataset HMDB Metabolites of Enzymes
Link: http://www.hmdb.ca/metabolites/HMDB11815
Set type: metabolite
Association: protein-metabolite associations by manual literature curation
Measurement: association by literature curation

Genes (39):
B3GALT5, B3GNT5, CD1A, CD1B, CD1C, CD1D, CD1E, CPTP, GBA2, GBGT1, GLTP, GLTPD2, GM2A, GPAA1, LBP, NPC2, PIGA, PIGB, PIGC, PIGF, PIGG, PIGH, PIGK, PIGL, PIGM,
PIGN, PIGO, PIGP, PIGQ, PIGS, PIGT, PIGU, PIGV, PIGW, PIGX, PIGY, PIGZ, PLEKHA8, PLEKHA8P1
